mmu04620 Toll like receptor signaling pathway
Mus musculus, miEAA, miRWalk Pathways mature

microRNAs (46):
mmu-let-7b-5p, mmu-let-7e, mmu-let-7e-5p, mmu-miR-101a-3p, mmu-miR-106b-5p, mmu-miR-122-5p, mmu-miR-124-3p, mmu-miR-125b-5p, mmu-miR-126a-3p, mmu-miR-134-5p, mmu-miR-136-5p, mmu-miR-141-3p, mmu-miR-142a-3p, mmu-miR-146a-5p, mmu-miR-149-5p, mmu-miR-155-5p, mmu-miR-15a-5p, mmu-miR-16-5p, mmu-miR-17-5p, mmu-miR-181a-5p, mmu-miR-19b-3p, mmu-miR-200b-3p, mmu-miR-200c-3p, mmu-miR-20a-5p, mmu-miR-223-3p,
mmu-miR-24-3p, mmu-miR-26a-5p, mmu-miR-297a-5p, mmu-miR-298-5p, mmu-mir-29a, mmu-miR-301b-3p, mmu-miR-30e-5p, mmu-miR-324-3p, mmu-miR-340-5p, mmu-miR-34b-5p, mmu-miR-351-5p, mmu-miR-362-5p, mmu-miR-425-5p, mmu-miR-451a, mmu-mir-483, mmu-miR-541-5p, mmu-miR-709, mmu-miR-758-3p, mmu-miR-7b-5p, mmu-miR-9-5p, mmu-miR-92a-3p
